nemaline myopathy 5A
Drosophila melanogaster, Alliance of Genome Resources disease annotations

A nemaline myopathy that has material basis in autosomal recessive inheritance of a homozygous mutation in the TNNT1 gene on chromosome 19q13, with infantile onset.

Identifier: DOID:0110936
Synonyms: Amish nemaline myopathy; ANM; NEM5; nemaline myopathy 5, Amish type; nemaline myopathy, Amish type; nemaline myopathy, caused by mutation in the troponin t1 gene
Parent terms: is a autosomal recessive disease; is a nemaline myopathy 5
Evidence codes: IEA electronic annotation

Associated genes (1):
- up (upheld): implicated via orthology, IEA based on TNNT1 (Hsa), Tnnt1 (Mmu)
